# response to denervation involved in regulation of muscle adaptation

Organism: Mus musculus
Source: miEAA, miRPathDB GO Biological process mature

microRNAs (1):
- mmu-miR-2861
